intermediate stratum of r6Ve
Mus musculus, Enrichr library Allen Brain Atlas

Set type: genes expressed above or below the brain average in a brain structure
Resource: http://www.brain-map.org/

Up-regulated or higher (301):
Urb2, Ptcd2, Fanca, C1qbp, Slc25a25, Ccdc61, Pm20d1, C16ORF58, Stard9, Tubb1, Tlr5, Colec10, LOC100505478, Ankrd34b, Ddx47, Zfp3, Pofut2, Msgn1, Scarf2, Kifc3, Usp8, Ca5a, Srprb, Ly75, Angpt4,
Washc3, Prr18, Nod1, Syt3, Agap1, Phox2a, Slc25a40, Ghrh, Trat1, Enpp4, Nprl3, Lims1, Hmx1, Chrna1, Tcirg1, Rpusd4, Pkd2l1, Lta4h, Gga3, Kcnd1, Gimap1-gimap5, S1pr4, T, Kyat3, Jak3,
Qrsl1, Mospd3, Arid3a, Spag4, Bcl2l14, Zfp618, Mmel1, Trmt11, Sox11, Plekhh2, Ing1, Acp6, Prlhr, Osgin2, Ankrd27, Tlr8, Recql4, Rpp14, Gpx2, P2rx5, Cd83, Avl9, Scgb3a1, Cep164, Or8d4,
Comtd1, Nkrf, Phox2b, Mcf2, Fst, Rabgap1, Spmap2, Prkaa1, Galnt12, Slbp, Taf5, Arhgef37, Pax8, Lipt2, Fbxo40, Eif5, Ptgr2, Tmem61, Ivd, Patz1, Pyroxd2, Gja3, Sfxn5, Zfp512, Prkar2a,
Prmt3, Clcn6, Tns1, Nsmaf, Dnmt3b, Yars1, Shc4, Lipe, Zfp341, Trmu, C4ORF19, Mmrn2, Esrrb, Znhit1, Fsip2, Pigb, Gtf3c6, Pde12, Kcna3, Slc4a8, Gsdme, Gne, Lypd4, Bpifc, Prodh2,
Tbc1d15, Slc35b3, Bend3, ERVFRD-1, Minar1, Gpx5, Znrf4, Batf, Mavs, Tmem39a, Eral1, Kcna7, Rnf128, Cdkl1, Ercc5, Cog7, Wdr45, Ddx11, Cd151, Gan, Foxo4, Krt73, Mettl15, Slc7a7, Scrib,
Mix23, Ubqln2, Asb14, Lrrcc1, Ucp3, Zfp319, Xirp1, Gatc, Olig3, Dmxl1, Tmco5a, Gpbp1l1, Ttc9c, Acad9, Tgm6, Ubr1, Trpv6, R3hdml, C10ORF88, Nsdhl, Rida, Klrd1, Glra4, Sdr39u1, Ampd2,
Esrrg, Pcolce2, Nccrp1, Azgp1, Oat, Fdx1, Lyzl6, Cln8, Nudcd1, Ypel1, Vegfd, Kdm5d, Slc22a5, Odf1, Fyttd1, Kcnj1, Dis3l, Scaper, Tyms, Ddx52, Armcx6, Sox21, Ankrd28, Jag2, Tbx15,
Gem, Gata1, St8sia4, Apoo, Catsper2, Mrm3, Tmem192, Gadd45gip1, Mrm1, Agr2, Kat5, Fancm, Copg2, Csgalnact2, Lrrc27, Fam135a, Ttn, Osbpl7, Sucnr1, Clec4n, Ubxn8, Mif, Mbnl1, Crat, Pcdhb1,
Uspl1, Gstm3, Ifit2, Nfyc, Dmbx1, Upf3b, Rrm1, Ogdhl, Srp68, Exosc1, Ppip5k2, Aen, Ttbk2, Ric3, Galntl5, Tc2n, Pid1, Hectd3, Plekhn1, C2ORF43, Hoxb2, Rinl, Ddx59, Pde7a, Upf2,
Cyp7a1, Itpkb, E4f1, Trim7, Rnd2, Abraxas2, Nek9, Pstk, Ms4a5, Lsp1, Stk31, Armcx5, Trim72, Galr2, Fastkd1, Slc39a13, Abcc2, Zbtb49, Hmgxb3, Slc10a6, Ethe1, Adamtsl4, Atp1b4, Aldh1a3, Zfp654,
Gsdmd, Isca2, Stx17, Tyw2, Tmem208, Ube2r2, Tonsl, Lin52, Pcyt1b, Rgs9bp, Ints4, Lamtor2, Jkamp, Brs3, Acbd3, Mia2, Dipk1a, Tigd4, 2510039O18Rik, Gmpr, Klf1, Atg2a, Fhdc1, Pla2g4a, Gas2l1,
Abca13

Down-regulated or lower (300):
Aadac, Adam18, Adam2, Agxt, Alas1, Alg3, Alkbh7, Ambn, Amn, Anxa13, APOBEC3B, Arg1, Armc5, Asf1b, Aspn, Atf7ip, Aup1, B3galnt1, B3gnt3, Banp, Bcl2l10, Bhlha15, Bsnd, C11ORF84, C16ORF91,
C19ORF25, C1ORF54, C1qtnf2, C5ORF30, Carm1, Casp8, Catsperg2, Cav3, Cbx2, Ccdc146, Ccdc27, Ccn4, Ccng1, Ccnl2, Cd300e, Cdca3, Chac2, Ciao3, Cidea, Cinp, Cldn18, Cldn8, Cog8, Coro1a, Cul7,
Cxcl17, Cxcr1, Cyb5rl, Cybrd1, Cyp26a1, Cyp7b1, Cyyr1, Dapk2, Dcaf12, Dclre1b, Dcxr, Dgkg, Dnase1l3, Dync1li1, Ebp, Eepd1, Efhd1, Eif3m, Eif4ebp1, Eif4ebp2, Emp3, Enox1, Epsti1, Esm1, Etaa1,
Etv4, Exoc6, F10, Fabp7, Fancb, Fasl, Fblim1, Fbp2, Fbxw4, Fcrl1, Fermt1, Fgd6, Fgg, Fmo2, Foxh1, Gbp7, Gch1, Gdf2, Gfpt2, Gin1, Gldc, Gnmt, Gphb5, Gpr132, Grhl1,
Hars2, Hbs1l, Herc1, Hoxc12, Hsd17b4, Hyal1, Igfbp1, Igsf9, Inpp1, Kdm3a, KIAA1598, Kras, Krt8, Lap3, Lect2, Lhx2, Lhx6, Lif, Lipg, Llph, LOC100132146, Lrrc18, Lrrc40, Lrrk2, Lsm11,
Lsm2, Lsm6, Lyplal1, Lyrm2, Lysmd3, Mab21l3, Mageh1, Gck, Marchf1, Matn4, Mbl2, Mcm3, Mcoln2, Med7, Metap2, Mettl22, Mettl8, Mfap2, Mfng, Mid1ip1, Mgat1, Mogat2, Mpo, Mrgprx2, Mtx1,
Muc13, Mycbpap, Myom3, Naa35, Ncaph, Ndufb11, Necap2, Nectin2, Nedd4l, Nemp1, Nfu1, Nkd1, Nop16, Nox4, Nrap, Nsmce4a, Nupr1, Olah, OR11L1, Or13d1, OR2T8, Or4d6, Or4k2, Or52i2, Or5i1,
Or8i2, Osgep, P3h3, Padi6, Pank3, Pcdha7, Pck2, Pde6a, Pecr, Peli1, Pla2g10, Pla2g3, Plac1, Plb1, Plec, Plekha4, Plpp2, Plxnc1, Pnpla1, Pole2, Polr1g, Rbp4, Polr2d, Pou4f3, Ppef2, Ppp1r42,
Prdm9, Prss23, Psmb8, Ptk2, Rab5c, Rabl2, Rad51ap1, Rars2, Rasl11a, Rassf1, Rbm39, Rcn3, Reep3, Rfesd, Rfx6, Rgs1, Rnase13, Rnase4, Rnf144b, Rnpc3, Rpap2, Rpe, Sds, Sdhaf4, Sectm1b,
Selenok, Sell, Senp1, SERPINA1, Serpina10, Serpinb11, Sesn2, Sgce, Sh3bp2, Sla2, Slc16a13, Slc17a4, Gda, Slc25a38, Slc3a1, Slc46a2, Slc46a3, Smad2, Smc4, Smc5, Snrnp70, Snx11, Spata4, Spink1, Spint1,
Spsb2, Sptlc3, Sqor, Srpx2, Sspn, Ssr3, Ssx2ip, Svbp, Sypl2, Sytl4, Tbc1d10a, Tecpr1, Tgfb1i1, Thap1, Tlcd4, Tmem119, Tmem144, Tmem179b, Tmem95, Tnfrsf11b, Tom1, Tpd52l1, Tpsg1, Trdn, Trim47,
Tspan10, Ttc8, Ttll3, Ube2h, Ucma, UGT1A3, UGT1A4, Uhrf1, Upk3a, Uqcrq, Utp23, Vax1, Vma22, Wdr38, Wdr5, Wdr64, Xpo1, Xrcc2, Xrcc4, Zc3h10, Zcchc9, Zfp422, Zscan20, Zswim1
